microRNA set: USP44
Species: Homo sapiens
Database: miEAA, NPInter mature

microRNAs (13):
- hsa-miR-877-3p
- hsa-miR-324-3p
- hsa-miR-130b-3p
- hsa-miR-18a-3p
- hsa-miR-145-3p
- hsa-miR-1236-3p
- hsa-miR-1913
- hsa-miR-3146
- hsa-miR-633
- hsa-miR-192-3p
- hsa-miR-143-3p
- hsa-miR-4305
- hsa-miR-628-3p
